Organism: Homo sapiens
Source: Alliance of Genome Resources disease annotations
Evidence codes: IEA electronic annotation

Associated genes (1):
- SLC17A8 (solute carrier family 17 member 8): marker via orthology, IEA based on Slc17a8 (Rno)

Disease: trichinosis
A parasitic helminthiasis infectious disease that involves parasitic infection of animals and humans by Trichinella spiralis, Trichinella nativa or Trichinella britovi. Intestinal invasion causes diarrhea, abdominal pain and vomiting. Larval migration into muscle tissues can cause periorbital and facial edema, conjunctivitis, fever, myalgias, splinter hemorrhages, rashes, and blood eosinophilia. Myocarditis, central nervous system involvement, and pneumonitis can also occur.
Identifier: DOID:9784
Synonyms: human trichinelloses; Human Trichinellosis; trichinella spiralis infection; Trichinelliases; Trichinelliasis; Trichinelloses
Parent terms: is a Enoplida Infections
